MBD4 (methyl-CpG binding domain 4, DNA glycosylase)
Homo sapiens, ChEA3 tissue library, lung

Content: genes co-expressed with the factor in samples of this tissue

Co-expressed genes (300):
PPCS, SFT2D1, OARD1, CHURC1, RWDD3, COX17, DNAJC19, ARMC8, ING3, VPS29, TIMMDC1, C1D, PDCD10, SEPTIN7, SKP1, PCMT1, ATP5F1E, SRP14, WASHC3, SNW1, SELENOT, XPA, TTC32, RTF2, ZFAND2B,
ATP5MG, ACTR10, ABT1, FAM32A, SDHAF2, GABARAPL2, SMYD3, RNASEH2C, POLR2G, VRK2, HMGB1, UQCR11, NIPSNAP3A, SNRNP27, BECN1, SIRAL1, ACP1, PIGF, NDUFB4, FGFR1OP2, ZMYM5, BARD1, HDAC8, ZFAND6, CWC27,
SERF2, B2M, ARL6IP6, PYM1, NDUFA6, CCS, MYCBP, PPIL4, CWF19L2, EXOSC9, LSM6, RCHY1, CD58, VTA1, ABRACL, TMEM14A, ACYP1, NDUFAF4, GTF3C6, ISY1, TXNDC9, FUNDC2, PSME2, ORMDL1, PTRHD1,
C14orf119, MPC1, ATP5PB, LYPLAL1, EED, PARK7, COMMD8, ITGB3BP, CRBN, CAPZA1, FARS2, ETFRF1, FYB1, ZCCHC17, RIOK1, MED10, NGDN, LSM8, DGUOK, ARL6IP5, NDUFB3, NDUFA5, ABI1, UQCC6, MOB4,
SLF1, MAGOHB, ABHD10, TAX1BP1, RPA3, CETN3, SDHAF3, POLR2K, COX6C, PSMA3, BABAM2, PSMA7, SEPTIN6, FAM204A, MRPL1, TRMT6, POLR2E, FOXN2, TMEM50A, TMEM230, CHMP5, SEM1, NDUFS4, MED4, H3-3B,
ATG3, GPN3, SPCS2, BLOC1S1, MIER1, VCF2, ATP6V1G1, MGMT, ZUP1, CISD1, CYREN, ZFAND2A, ACADM, ATP6V0E1, ING4, SSBP1, ACOT8, OSTF1, MRPL39, DPY30, THOC2, ZBTB14, ATP5PF, SVIP, HDHD2,
DIMT1, NOSIP, CYCS, FIP1L1, SMDT1, C2orf69, NSL1, ACOT13, STAG3L4, BIN2, ANXA7, MRPS14, AMZ2P1, MZT1, ARHGDIB, TMEM208, C1orf56, RPA2, ZCCHC7, CGRRF1, KGD4, C1GALT1, GPX4, BMS1P16, ZNF22,
NDUFV2, CAPZA2, SUPT4H1, PIP4K2A, CTD-2021K4.1, OAZ1, EXOSC8, NT5C3A, BEX4, MAX, IFT25, ASF1A, ARPC1B, METTL4, ATG4C, MTHFS, POC5, METTL18, FAM162A, EAF2, UIMC1, ANKRD49, OR7E59P, NDUFB8, LSM2,
CXCR5, ZFAND1, STAMBP, TMEM242, MRPS18C, STN1, BLOC1S5, EEF1E1, NAE1, PET100, TMX1, COX7A2, KIAA1586, MNAT1, TUBA4A, GTF3A, ISCA2, FAU, UBE2V1, METTL5, TGDS, ARMCX7P, ANAPC10, MRPS31, GTF2B,
RNFT1, TMEM70, ALG5, DHPS, NDUFC1, DCUN1D1, COXFA4, EIF2B2, SPIN2B, KATNA1, CHCHD1, OCIAD1, COMMD6, GALT, BTF3L4, MRPS10, DAZAP2, TMEM9B, TOMM5, UPF3B, COX19, LSM1, PYURF, LYRM1, PRMT2,
PIH1D1, TSG101, ARPC2, NCK1, CAMTA1, POP5, THYN1, CEP162, PAIP2, RBX1, BEX5, COMMD7, C6orf62, C7orf25, MYL12A, SNRPB2, SRSF7, MRPL51, METTL23, PSMB8, GET1, RPS14, TCEAL8, LAMTOR5, SUMO1,
SNRPD3, LPAR5, SLA2, TMA7, MRPL50, TSN, BLOC1S2, RPP21, FUNDC1, CCL5, TMEM223, UCP2, ALG6, CFAP298, MIF4GD, PFDN1, CRYL1, NMI, MDP1, HAT1, THOC7, ASS1P1, ATP5MJ, CLNS1A, SLIRP
